microRNA set: GO0032872 regulation of stress activated mapk cascade
Species: Mus musculus
Database: miEAA, miRWalk GO mature

microRNAs (6):
mmu-miR-136-5p, mmu-miR-15a-5p, mmu-miR-181a-5p, mmu-miR-324-3p, mmu-miR-340-5p, mmu-miR-758-3p
